GO term: meiotic centromere clustering
Species: Candida dubliniensis CD36
Database: Gene Ontology annotations
Description: The process by which centromeres/kinetochores attach to and migrate along microtubules to become localized to clusters at the spindle pole body during a meiotic prometaphase I.
Identifier: GO:1990571
Synonyms: centromere clustering during meiosis; homologous chromosome movement towards spindle pole in meiosis I prometaphase
Parent terms: is a meiotic chromosome movement towards spindle pole; is a chromosome organization involved in meiotic cell cycle; is a centromere clustering
Aspect: biological process
Evidence codes: IEA electronic annotation

Genes annotated directly: acts upstream of or within, IEA (5):
CD36_34770, KAR3, NUF2, CDC5, CD36_27700
